MP_ABNORMAL_PROXIMAL_DISTAL_AXIS_PATTERNING
Mus musculus, MSigDB 2026.2.Mm, Mammalian Phenotype Ontology

anomaly in the formation or development of a body structure, often a limb, in relation to the structure's proximity to the trunk or point of origin

Exact source: MP:0001705

Members (11):
- Arc (activity regulated cytoskeletal-associated protein)
- Smad2 (SMAD family member 2)
- Mapk1 (mitogen-activated protein kinase 1)
- Cyp26b1 (cytochrome P450, family 26, subfamily b, polypeptide 1)
- Ctnnb1 (catenin beta 1)
- Prkci (protein kinase C, iota)
- Atad3a (ATPase family, AAA domain containing 3A)
- Foxd3 (forkhead box D3)
- Bptf (bromodomain PHD finger transcription factor)
- Smad4 (SMAD family member 4)
- Pbx1 (pre B cell leukemia homeobox 1)
